Organism: Homo sapiens
Source: Human Phenotype Ontology gene annotations

Genes with this phenotype in their diseases (1):
- TNFSF11 (TNF superfamily member 11): autosomal recessive osteopetrosis 2 (OMIM:259710)

Phenotype: Chronic rhinitis due to narrow nasal airway
Identifier: HP:0004499
Synonyms: Chronic nasal inflammation due to narrow nasal airway
Parent terms: is a Chronic rhinitis
